# embryonic retina morphogenesis in camera-type eye

Organism: Xenopus tropicalis
Source: Gene Ontology annotations
Aspect: biological process
Evidence codes: IEA electronic annotation

The process in which the anatomical structure of the retina is generated and organized in a camera-type eye during the embryonic life stage.

Genes annotated directly (1):
- reep6 (receptor accessory protein 6): acts upstream of or within, IEA

Identifier: GO:0060059
Parent terms: is a embryonic morphogenesis; part of retina morphogenesis in camera-type eye
